Transcription factor: DMRTA1 (DMRT like family A1)
Species: Homo sapiens
Database: ChEA3 tissue library, urinary
Content: genes co-expressed with the factor in samples of this tissue

Co-expressed genes (300):
EPDR1, ACO1, MICU1, TPMT, ADORA1, GLS, DEPDC7, EVA1A, DOK4, TM2D2, RNLS, OR2S1P, ECI2, GALNT14, GHITM, LYRM1, LACTB2, ANXA7, DERA, ASPHD1, NYX, CD70, ISCA1, GGT4P, SPR,
ATP6V0E1, PRDX3, OSGIN2, HIBADH, DDO, RP11-730A19.9, SPANXN5, CH17-78J1.1, ATP6V1B2, TDP2, ALDH1B1, GGT1, SLC67A1-AS, SLC1A1, C5orf15, COMMD8, CISD1, C6orf58, ATP6V1E1, OPTN, ATP6V1C1, RIDA, RP11-564P9.1, PLGRKT, NDUFAF1,
DLD, NUDT12, SPART, ARSB, EMC7, PSMC2, SLC17A1, DCPH1, MTFR1, HABP4, SMIM30, TMEM14C, TMEM14A, TOM1L1, CMBL, PLEKHB2, FTL, GSS, OSTM1, CHCHD3, CLDN12, HSPA12A, IGSF23, SQOR, STAC,
RRAD, RTL4, MRPS35, PCBD1, GBA1, PHYH, NEK6, TRIM47, SLCO4C1, SGCB, BHMT2, SUCLG2, SLC16A9, SLC17A3, LDHB, LAMP2, FUCA2, JKAMP, GPR45, MSRB1, SPX, MTCH2, MAIP1, FAHD1, NOX4,
TRIM55, ACOT7, SLC2A2, CTXN3, BBOX1, ISOC2, ALG1, ECHDC1, RPSAP70, ABCC6P2, PRDX6, HEXB, NCS1, HGD, TINAG, SLC22A2, GLYAT, CHST3, GNPDA1, HECW1, STRADB, CYREN, SLC5A12, LAMTOR5, CPPED1,
SUCLG1, CSF1, ACAT1, ADH5, ACAA2, FAM50B, XKR3, DUSP3, AP1S1, NCEH1, CNDP2, EBI3, GBE1, GNG12, OR2S2, NAT1, CTSLP8, DMGDH, SIRPA, ALPK2, SLC35D2, MICU2, TSLIG3A, AGXT2, PRR13,
SMS, ENPEP, SHMT1, PMS2P4, CIAO2A, IER3IP1, BKGD, MYBL1, PGRMC2, PBLD, AGA, CRYM, SLC22A24, STARD3NL, DCBLD2, SHTN1, SLC10A2, RTKN, XAGE3, CLTRN, RAB11FIP5, TMIGD1, CLYBL, SLC22A3, METTL23,
TMEM60, GLRX, SMCO3, PRDX1, CSF2, ECHDC3, KL, FH, GOT1, MOCS2, SDSL, TRIM6, FRG1CP, TNIP1, FAH, GBA3, RP11-703I16.3, HOGA1, CALML4, ACE2, TCN2, OCIAD2, SPATA31F3, CLRN3, KBTBD3,
POLR2K, GLYATL1, GATM, RPL12P25, SPSB2, P3H2, TICAM2, RP11-3B12.4, BCL2L13, NEIL2, PDZK1IP1, MED7, RASSF4, SUGCT, M6PR, SLC25A20, CLDN2, PGM1, MMP24, ECHS1, SLC3A1, TSPAN4, DCAF12L1, BTG4, ACOT13,
TTLL6, SLC36A2, PLPP4, GPAT3, AFM, DIO1, SLC25A13, SNX10, PTPRJ, RPL38P4, ACSS2, AUH, PON2, NIT2, RHEB, PDZD11, PIPOX, CTSA, DAO, CREBL2, ASB9, TRAPPC3, PARP3, EMC2, LRRC19,
WWTR1, MRO, EIF5A2, SLC7A7, SGCE, DDC, NPR3, TMEM174, TMEM126B, RP11-644F5.15, PECR, AP000445.1, TMEM120A, LMAN2L, UCHL1, TXNDC9, BDH2, VCAM1, ACSM2B, GPR15, GSTA2, SLC16A12, ERGIC1, TMEM208, RAB41,
DNAJB9, GINM1, CRLS1, TBC1D13, SDHB, TMEM9, DNAJC12, VAMP7, CYCS, PROS1, HAO2, RP1-130H16.18, GLUD1, RNF212B, NDUFB5, SLC23A1, MGLL, SDHD, CHMP5, SYS1, AIDA, SELENOM, TMEM14B, ALG2, SLC13A3
